# Renal cortical hyperechogenicity

Organism: Homo sapiens
Source: Human Phenotype Ontology gene annotations

Increased echogenecity of the kidney cortex.

Genes with this phenotype in their diseases (5):
- DAAM2 (dishevelled associated activator of morphogenesis 2): nephrotic syndrome, type 24 (OMIM:619263)
- DLG5 (discs large MAGUK scaffold protein 5): Yuksel-Vogel-Bauer syndrome (OMIM:620703, 1/2)
- IFT140 (intraflagellar transport 140): Cranioectodermal dysplasia 5 (OMIM:621180, 1/1)
- MYH11 (myosin heavy chain 11): megacystis-microcolon-intestinal hypoperistalsis syndrome 2 (OMIM:619351, 1/1)
- SLC22A12 (solute carrier family 22 member 12): hypouricemia, renal 1 (OMIM:220150, 2/2)

Identifier: HP:0033132
Parent terms: is a Abnormal renal echogenicity
